# neuromuscular junction development

Organism: Gallus gallus
Source: Gene Ontology annotations
Aspect: biological process
Evidence codes: IBA biological aspect of ancestor; IEA electronic annotation; TAS traceable author statement

A process that is carried out at the cellular level which results in the assembly, arrangement of constituent parts, or disassembly of a neuromuscular junction.

Genes annotated directly (2):
- AGRN (agrin): involved in, TAS PMID:7852425; IBA; IEA
- PDZRN3 (PDZ domain containing ring finger 3): involved in, IBA; IEA

Genes annotated directly: involved in, IBA (7):
- DOK7 (docking protein 7)
- NEDD4L (NEDD4 like E3 ubiquitin protein ligase)
- KY (kyphoscoliosis peptidase)
- PPFIBP2 (PPFIA binding protein 2)
- UTRN (utrophin)
- PPFIBP1 (PPFIA binding protein 1)
- NEDD4 (NEDD4 E3 ubiquitin protein ligase)

Genes annotated directly: involved in, IEA (7):
MAP2K1, ERBB3, LRRK2, RAF1, RAPSN, MUSK, DNAJA3

Further genes annotated to more specific terms (4):
CNTNAP1, EFHC2, GPHN, LRP4

Identifier: GO:0007528
Synonyms: neuromuscular junction organization
Parent terms: is a synapse organization
Child terms with annotated genes: establishment of synaptic specificity at neuromuscular junction (1); synaptic assembly at neuromuscular junction (2); skeletal muscle acetylcholine-gated channel clustering (4); neuromuscular junction development, skeletal muscle fiber (1)
